Organism: Homo sapiens
Source: Harmonizome dataset GO Biological Process Annotations 2025
Set type: biological process
Association: gene-biological process associations from curated gene annotations
Measurement: association by literature curation

Genes (13):
ACE AGTR1 AGXT AHCYL1 CA2 CAMK2A CAV1 NFKB1 PRKCD RELA SLC26A6 SLC30A10 SRC

Set: cellular response to angiotensin
Link: http://amigo.geneontology.org/amigo/term/GO:1904385
